alcohol oxidase activity
Homo sapiens, Gene Ontology annotations

Catalysis of the reaction: a primary alcohol + O2 = an aldehyde + H2O2.

Identifier: GO:0047639
Parent terms: is a oxidoreductase activity, acting on the CH-OH group of donors, oxygen as acceptor
Aspect: molecular function
Evidence codes: IEA electronic annotation

Genes annotated directly (1):
- HAO1 (hydroxyacid oxidase 1): enables, IEA
